ankylosing spondylitis
Homo sapiens, Harmonizome dataset GWASdb SNP-Disease Associations

A bone inflammation disease that results_in inflammation in the joints of the spine and pelvis. The disease has_symptom pain, has_symptom stiffness in the spine, has_symptom stiffness in the neck, has_symptom stiffness in the hips, has_symptom stiffness in the jaw and has_symptom stiffness in the rib cage. (Human Disease Ontology, DOID_7147)

Link: http://jjwanglab.org/gwasdb/gwasdb2/gwasdb2/go_trait/DOID:7147
Set type: disease
Association: gene-disease associations by manual GWAS curation
Measurement: genetic association by data aggregation from genome-wide association and other genetic association studies

Genes (21):
- MICA (MHC class I polypeptide-related sequence A)
- ERAP1 (endoplasmic reticulum aminopeptidase 1)
- IL23R (interleukin 23 receptor)
- TRIM31 (tripartite motif containing 31)
- KIF21B (kinesin family member 21B)
- CAST (calpastatin)
- SLC17A2 (solute carrier family 17 member 2)
- ANO6 (anoctamin 6)
- ANTXR2 (ANTXR cell adhesion molecule 2)
- CARD9 (caspase recruitment domain family member 9)
- BTN2A1 (butyrophilin subfamily 2 member A1)
- SLC17A3 (solute carrier family 17 member 3)
- MALRD1 (MAM and LDL receptor class A domain containing 1)
- CSF2RB (colony stimulating factor 2 receptor subunit beta)
- GRAMD1B (GRAM domain containing 1B)
- TNFRSF1A (TNF receptor superfamily member 1A)
- PTPN1 (protein tyrosine phosphatase non-receptor type 1)
- SARM1 (sterile alpha and TIR motif containing 1)
- TMEM97 (transmembrane protein 97)
- CCDC162P (coiled-coil domain containing 162, pseudogene)
- CDH13 (cadherin 13)
